GOBP_NEGATIVE_REGULATION_OF_SISTER_CHROMATID_COHESION
Homo sapiens, MSigDB 2026.2.Hs, GO biological process

negative regulation of sister chromatid cohesion

Exact source: GO:0045875

Members (6):
TNKS, WAPL, TRIR, NAA10, ESPL1, ATRX
